# dextro-looped transposition of the great arteries

Organism: Rattus norvegicus
Source: Alliance of Genome Resources disease annotations
Evidence codes: IEA electronic annotation

A congenital heart disease characterized by complete inversion of the great vessels where the aorta incorrectly arises from the right ventricle and the pulmonary artery incorrectly arises from the left ventricle.

Associated genes (5):
- Med13l (mediator complex subunit 13L): implicated via orthology, IEA based on MED13L (Hsa)
- Mthfr (methylenetetrahydrofolate reductase): implicated via orthology, IEA based on MTHFR (Hsa)
- Cfc1 (cryptic, EGF-CFC family member 1): implicated via orthology, IEA based on Cfc1 (Mmu)
- Slc19a1 (solute carrier family 19 member 1): implicated via orthology, IEA based on SLC19A1 (Hsa)
- Hspg2 (heparan sulfate proteoglycan 2): implicated via orthology, IEA based on Hspg2 (Mmu)

Further genes annotated to more specific terms (3):
Gdf1 Ece1 Isl1

Identifier: DOID:0060770
Synonyms: congenitally uncorrected transposition of the great arteries; congenitally uncorrected transposition of the great vessels; dextro-looped transposition of the great arteries 1; D-TGA; DTGA1; great arteries transposition
Parent terms: is a congenital heart disease
Child terms with annotated genes: multiple types of congenital heart defects 6 (1); double outlet right ventricle (3)
